Gene list: PMC6855629-pone.0225186.s005.xlsx-Sheet1-DEGs Downregulated In The Low MEIS1 Content Thalamus MEIS1
Species: Homo sapiens
Database: Enrichr library Rummagene transcription factors
Study: PMC6855629
Set type: gene sets mined from supplementary tables of open-access papers
Resource: https://rummagene.com/

Genes (184):
ACCS, ACTN2, ADAMTS4, ADGRE2, ADGRE5, ADSS1, AFMID, AGA, AKR1A1, ALDH3B1, ANGPTL2, APLNR, ASPA, BPIFB4, BTBD16, CA14, CA4, CACNG1, CAPN9, CARNS1, CCDC78, CCNB3, CCND1, CCNE2, CD14,
CD300C, CD38, CDH1, CIRBP, CLCNKA, CLCNKB, CLDN34, CLEC12A, CMTM5, CNGB3, CNTNAP4, COL9A3, CPB1, CR2, CRHR2, CRYL1, CSF3R, CTSL, CTSO, CTSV, CUEDC1, CX3CR1, CYP3A43, CYP3A5, CYP4F3,
DAO, DHFR, DHFR2, DNAH1, DPH6, DRD4, DTD1, EFNA1, ELN, ENO4, ERLN, FADS1, FMO4, FOLH1, FOLH1B, GALNT15, GALNT5, GCA, GLDN, GLIPR2, GPD1, GRHL3, GSTZ1, H1-3, HAMP,
HBB, HBD, HES1, HGSNAT, HJURP, HLA-DQA1, HLA-DQA2, HLA-DQB1, HLA-DQB2, HLA-DRB1, HLA-DRB3, HLA-DRB4, HLA-DRB5, HSD17B3, HSD17B8, IBSP, IDNK, IL10, ITGAX, KCNH8, KCNK18, KLHDC7A, KLK11, KRT5, KRT83,
KRTAP5-10, KRTAP5-2, KRTAP5-7, LDB3, LTF, MAL, MCM2, MDH1B, METTL27, MOBP, MPL, MPO, MSH5, MYO15B, MYO1G, NANOG, NANOGP1, NANOGP8, NEK3, NHLRC3, NRBP2, OPALIN, PADI2, PBLD, PDE6B,
PFKFB2, PIGL, PLAC9, PLCB2, PLEKHH1, PLLP, PPP1R14A, PRKCQ, PRODH, PRSS54, RBP1, RBP7, RHCE, RHD, RNASE1, RSRP1, S100B, SAA1, SAA2, SACK1B, SCART1, SEMA3B, SERPINB13, SERPINE3, SFTPD,
SGK2, SLC16A6, SLC25A13, SLC34A2, SLC38A3, SLC9B1, SREBF1, SST, STING1, TAF9B, TMEM144, TMEM63A, TNFRSF10A, TNFRSF10B, TNFRSF10C, TNFRSF10D, TNFRSF1B, TOGARAM2, TP53TG5, TPPP3, TREM1, TTLL3, TUBA1A, TVP23B, TVP23C,
TVP23C-CDRT4, TYMS, USH1C, VAX1, VPS4B, WEE2, WSB1, ZFYVE16, ZNF536
